PMC8036642 F3
Homo sapiens, Enrichr library PFOCR Pathways 2023

Study: PMC8036642
Set type: genes read from a pathway figure of a published paper
Resource: https://pfocr.wikipathways.org/

Genes (9):
HIF1A, PDK1, PTEN, PTPRJ, RHEB, SOX6, TGFBR3, TSC1, TSC2
